GO term: histone H3K4 methyltransferase activity
Species: Macaca mulatta
Database: Gene Ontology annotations
Description: Catalysis of the reaction: S-adenosyl-L-methionine + histone H3 L-lysine (position 4) = S-adenosyl-L-homocysteine + histone H3 N6-methyl-L-lysine (position 4). This reaction is the addition of up to three methyl groups to the lysine residue at position 4 of the histone H3 protein.
Identifier: GO:0042800
Synonyms: histone H3 lysine 4-specific methyltransferase activity; histone H3K4 methylase activity; histone lysine N-methyltransferase activity (H3-K4 specific); histone methylase activity (H3-K4 specific); histone methyltransferase activity (H3-K4 specific); histone-H3K4 methyltransferase activity
Parent terms: is a protein-lysine N-methyltransferase activity; is a histone H3 methyltransferase activity
Child terms with annotated genes: histone H3K4 monomethyltransferase activity (7); histone H3K4 dimethyltransferase activity (1); histone H3K4 trimethyltransferase activity (4)
Aspect: molecular function
Evidence codes: IBA biological aspect of ancestor; IEA electronic annotation

Genes annotated directly (4):
- SETD1A (SET domain containing 1A, histone lysine methyltransferase): enables, IEA; IBA
- SETD4 (SET domain containing 4): enables, IEA; IBA
- SETD1B (SET domain containing 1B, histone lysine methyltransferase): enables, IBA; IEA | contributes to, IEA
- SETBP1 (SET binding protein 1): enables, IBA

Genes annotated directly: enables, IEA (5):
KMT2C KMT2D NSD3 PRDM9 SETD3

Genes annotated directly: enables, IBA; IEA (5):
SMYD1, KMT2B, SETMAR, ASH1L, KMT2A

Further genes annotated to more specific terms (3):
- SMYD3 (SET and MYND domain containing 3)
- SETD7 (SET domain containing 7, histone lysine methyltransferase)
- SMYD2 (SET and MYND domain containing 2)
